FOXO-mediated transcription of oxidative stress metabolic and neuronal genes
Homo sapiens, miEAA, miRPathDB Reactome mature

microRNAs (30):
hsa-miR-6069 hsa-miR-4528 hsa-miR-5580-3p hsa-miR-4256 hsa-miR-421 hsa-miR-182-5p hsa-miR-8485 hsa-miR-18a-5p hsa-miR-223-3p hsa-miR-6731-3p hsa-miR-4799-5p hsa-miR-323a-3p hsa-miR-145-5p hsa-miR-483-3p hsa-miR-6757-5p hsa-miR-4789-3p hsa-miR-1179 hsa-miR-6072 hsa-miR-1263 hsa-miR-590-5p hsa-miR-144-5p hsa-miR-125b-1-3p hsa-miR-671-5p hsa-miR-145-3p hsa-miR-23a-3p
hsa-miR-6891-3p hsa-miR-212-3p hsa-miR-503-3p hsa-miR-8080 hsa-miR-203a-3p
